Cell type: lymphatic endothelium, large intestine
Species: Homo sapiens
Database: Human Reference Atlas ASCT+B tables
Located in: lamina propria; muscularis mucosa; submucosa; circular muscle layer; myenteric plexus of Auerbach; longitudinal muscle layer; subserosa; adventitia; vessel
Organ: large intestine
References: PMID:2618659; https://doi.org/10.1111/j.1440-1827.1989.tb02421.x; PMID:12969318; https://doi.org/10.1034/j.1600-065x.2003.00072.x; PMID:24997029

Gene markers (5):
- UCHL1 (ubiquitin C-terminal hydrolase L1)
- CD274 (CD274 molecule)
- NCAM1 (neural cell adhesion molecule 1)
- PECAM1 (platelet and endothelial cell adhesion molecule 1)
- podoplanin

Protein markers (5):
CD274, NCAM1, PECAM1, podoplanin, UCHL1
